# PPP6C

Organism: Homo sapiens
Source: miEAA, NPInter mature

microRNAs (119):
hsa-miR-651-5p, hsa-miR-103a-2-5p, hsa-miR-373-3p, hsa-miR-96-3p, hsa-miR-1827, hsa-miR-300, hsa-miR-302c-3p, hsa-miR-508-3p, hsa-miR-4310, hsa-miR-641, hsa-miR-509-3p, hsa-miR-340-3p, hsa-miR-335-3p, hsa-miR-548j-5p, hsa-miR-106a-3p, hsa-miR-208b-3p, hsa-miR-363-3p, hsa-miR-19a-3p, hsa-miR-93-3p, hsa-miR-4302, hsa-miR-495-3p, hsa-miR-6838-5p, hsa-miR-656-3p, hsa-miR-888-3p, hsa-miR-302d-3p,
hsa-miR-4320, hsa-miR-1264, hsa-miR-4260, hsa-miR-497-3p, hsa-miR-802, hsa-miR-222-3p, hsa-miR-520d-3p, hsa-miR-330-3p, hsa-miR-3173-3p, hsa-miR-4280, hsa-miR-1179, hsa-miR-7-1-3p, hsa-miR-34c-3p, hsa-miR-302b-3p, hsa-miR-2110, hsa-miR-520g-3p, hsa-miR-3123, hsa-miR-514b-3p, hsa-miR-4306, hsa-miR-4282, hsa-miR-302e, hsa-miR-302a-3p, hsa-miR-4261, hsa-miR-381-3p, hsa-miR-3177-3p,
hsa-miR-499a-3p, hsa-miR-548a-5p, hsa-miR-19b-1-5p, hsa-miR-545-3p, hsa-miR-624-3p, hsa-miR-149-3p, hsa-miR-548c-3p, hsa-miR-488-3p, hsa-miR-3163, hsa-miR-15b-3p, hsa-miR-34a-3p, hsa-miR-761, hsa-miR-185-3p, hsa-miR-32-3p, hsa-miR-208a-3p, hsa-miR-548i, hsa-miR-551b-3p, hsa-miR-92a-2-5p, hsa-miR-31-3p, hsa-miR-153-3p, hsa-miR-195-3p, hsa-miR-205-3p, hsa-miR-548d-3p, hsa-miR-424-3p, hsa-miR-125a-3p,
hsa-miR-374c-5p, hsa-miR-4291, hsa-miR-17-3p, hsa-miR-106b-3p, hsa-miR-216b-5p, hsa-miR-520b-3p, hsa-miR-15a-3p, hsa-miR-92a-1-5p, hsa-miR-548l, hsa-miR-539-5p, hsa-miR-513a-3p, hsa-miR-1275, hsa-miR-20a-3p, hsa-miR-30b-3p, hsa-miR-491-3p, hsa-miR-1271-5p, hsa-miR-520c-3p, hsa-miR-323b-3p, hsa-miR-625-3p, hsa-miR-548b-3p, hsa-miR-7-2-3p, hsa-miR-16-1-3p, hsa-miR-548x-3p, hsa-miR-520a-3p, hsa-miR-519d-3p,
hsa-miR-1270, hsa-miR-526b-3p, hsa-miR-4275, hsa-miR-372-3p, hsa-miR-107, hsa-miR-577, hsa-miR-221-3p, hsa-miR-513c-5p, hsa-miR-548n, hsa-miR-655-3p, hsa-miR-520e-3p, hsa-miR-214-3p, hsa-miR-142-3p, hsa-miR-520h, hsa-miR-5688, hsa-miR-20b-3p, hsa-miR-496, hsa-miR-3065-3p, hsa-miR-105-3p
